# positive regulation of heparan sulfate proteoglycan binding (GO:1905860)

Organism: Homo sapiens
Source: miEAA, GO Annotations indirect mature

microRNAs (3):
hsa-miR-199a-5p, hsa-miR-199a-3p, hsa-miR-1908-5p
